Set: SGF29
Organism: Saccharomyces cerevisiae
Source: YeastEnrichr library PPI Hubs BioGRID 2018
Set type: interaction partners of the named gene

Genes (130):
SNU13 CCT7 ALD6 TAF6 PUP2 TAF10 REG1 SRP40 TAF9 VMA2 RCO1 YAP1 SSA3 ATP3 ILV2 MSN4 DBP2 UBP8 ERB1 MAK21 HTA2 DED1 NET1 RPN1 ADA2
FAS1 STE50 PAL1 ASF1 RPL12A SGF73 GIS2 AHK1 HSC82 NSR1 CCT8 MAE1 HRK1 BGL2 RPP1B GDH3 SPT7 FAS2 SPT8 RSC8 TAF12 NAP1 CCR4 GCD11 KAR2
HSF1 SUS1 HTB2 FAA4 URA2 AHC2 TCP1 RPC40 UBI4 GCN5 CNA1 TSA1 NOP58 NAM7 IDH2 GAR1 TDH2 CYR1 ARR1 GFA1 TUB3 HAA1 DHH1 SPT3 SGF11
RPP2B RPT2 RPO31 TUB2 TAF5 JNM1 CHD1 ADH1 YHB1 YEF3 RCK1 MUM2 TEF4 MIT1 PET494 RPL1A SAM1 HSP82 TRA1 SGF29 HFI1 DIT1 CLC1 MRPL22 RPT6
NGG1 YLR157C-B ILV5 PFK1 HHT2 SOD2 YGL262W RPP0 GLN3 ACC1 HIS1 ATP2 RPP2A ISW1 ASC1 STB2 RPA190 ACT1 PDB1 SPT20 RPT5 ATP1 AHC1 YGR130C CCZ1
TDH1 SPT10 GCD7 TAF1 HHT1
